Interstitial_cell
Homo sapiens, Enrichr library Jensen TISSUES

Set type: genes or proteins expressed in a tissue or cell type
Resource: http://tissues.jensenlab.org/

Genes (17):
KITLG PTGS2 REN UCHL1 CASP3 TGFB1 GJA1 CALB2 DECR1 TAC1 ANO1 CD34 NOS1 PDGFRA HTR2B ENO2 KIT
